Relations of Homo sapiens ADNP in MSigDB transcription factor motif sets, through Pathway Commons

ADNP has its expression controlled by AR; ATF2; CREB1; E4F1; ELK1; ETS1; ETS2; FOXF2; GABPA; GABPB2; HLF; HNF1A; HOXA9; KLF12; LEF1; MECOM; MEIS1; MYC; NFIL3; NHLH1; NKX2-1; NR3C1; PAX4; PGR; PITX2.
ADNP has its expression controlled by POU2F1; POU3F1; POU3F2; RREB1; RXRB; SOX9; SPI1; SPZ1; STAT4; TCF3; TFCP2; YY1; ZNF384.